histone demethylase activity
Saccharomyces cerevisiae S288C, Gene Ontology annotations

Catalysis of the removal of a methyl group from a histone.

Identifier: GO:0032452
Parent terms: is a protein demethylase activity; is a histone modifying activity
Child terms with annotated genes: histone H3 demethylase activity (4)
Aspect: molecular function
Evidence codes: IBA biological aspect of ancestor

Genes annotated directly (1):
- JHD1: enables, IBA

Shown not to apply (1):
- ECM5 (Ecm5p): enables, IBA

Further genes annotated to more specific terms (3):
GIS1 JHD2 RPH1
